Organism: Rattus norvegicus
Source: Gene Ontology annotations
Aspect: cellular component
Evidence codes: IBA biological aspect of ancestor; IEA electronic annotation; ISO sequence orthology

Genes annotated directly (4):
- Hps3 (HPS3, biogenesis of lysosomal organelles complex 2 subunit 1): part of, IBA; ISO
- Hps5 (HPS5, biogenesis of lysosomal organelles complex 2 subunit 2): part of, IEA; ISO
- Hps6 (HPS6, biogenesis of lysosomal organelles complex 2 subunit 3): part of, IBA; ISO
- Saa4 (serum amyloid A4): part of, IEA

GO term: BLOC-2 complex
A protein complex required for the biogenesis of specialized organelles of the endosomal-lysosomal system, such as melanosomes and platelet dense granules. The human complex contains the Hps3, Hps5, and Hps6 proteins; the mouse complex contains ru2 and ru.
Identifier: GO:0031084
Parent terms: is a BLOC complex
